Organism: Homo sapiens
Source: ChEA3 tissue library, circulatory
Content: genes co-expressed with the factor in samples of this tissue

Co-expressed genes (300):
CDKL5 ZNF141 STK3 REL CYP46A1 ZNF264 RP11-33B1.1 ZNF37BP ELF2 ZDHHC15 DIP2C-AS1 CCDC66 ANKRD10 HTN1 SLFN12L PCDHA4 RASEF RGMA ZBTB20 ZNF506 ZNF546 C4orf36 CCDC30 GABPB2 EFCAB6
INO80D ZNF519 BRAF ARHGAP15 WHAMMP3 TRAPPC3L DDHD1 DELEC1 AP002962.1 ZBTB10 ZNF529 PGBD2 PGM5P2 SFT2D2 ZNF675 GPR155 SPATA6L MTO1 PRDM5 CCDC122 ZNF471 FAM228B RP11-749H20.3 PRRG4 AGO3
MUC20 RPAP2 LHFPL5 ATP10B ODF2L NXNL2 TEX9 BCLAF3 PLEKHA5 KCNV1 SPINK9 MGAT4C CREBRF TUT4 POU5F2 ZNF383 MTRFR NOPCHAP1 PTBP2 PPP2R2B MAB21L3 TBC1D8B C8orf34 PDE6A HTN3
TMC2 ZNF224 ASB4 OMG KANSL1L MAGI2 ZNF736 KMT2C TMEM212 TMEM236 SLC14A2 HLA-L ZNF611 CTD-2554C21.2 MAF EYS RP11-455G16.1 ZNF347 ARHGAP26 GPATCH2L CENPC GALR1 BLOC1S6 SPN SSBP2
ADAMTSL3 ADAM32 HELB ZNF480 ZSCAN30 KIAA1328 MIPOL1 RP11-47I22.4 RP11-153M7.3 AC024560.3 ZNF37A C4BPB TEX35 CYSLTR1 ATAD2B RP11-453N18.1 GLB1L3 ABO MYSM1 FAM47E CYB5R5 KLRD1 TPH2 CLN5 KPNA5
ATP9B SYN3 RDH16 ACSM2A SRGAP3 RP11-536C10.3 EFCAB13 ZNF708 ALG13 ARID2 COL28A1 JAM2 EPPIN ZBTB44 FGF13 SERPINA10 TLL2 ZNF670-ZNF695 CFAP69 ATXN7 ZNF791 STARD9 ZBTB25 ASPA FAM221A
TMEM45A NUDT16L2P CATSPER2 CCDC171 HTRA4 SFMBT2 AC073333.1 NEDD4 INTS6 ZNF445 SPP2 CCDC125 OLA1P3 GOLGA2P5 KIAA2012 TPRXL INTU ACSBG1 ZNF91 PDE7A AP3B2 ASTN2 RALGAPA1 DENND1B TTBK2
FRK ZEB2 KLF8 ZNF44 RAB21 TET1 ZNF793 LINC02898 NPAP1 FAM241A ZNF788P ZNF667 C9orf72 ARIH1 LRRTM2 SETDB2 CCDC148 OPHN1 LCLAT1 ZNF431 CCDC7 CLEC4E WNT2B POC1B ZNF154
SPRY1 CYB5R4 ENPEP TBC1D32 ZNF814 POLK C2orf92 ALG11 MKLN1 ZNF280D N4BP2L2 ORC4 SLC27A5 TAC4 FTO UGT1A7 CCDC169 AL023806.1 BRWD1 XRCC2 EFHC1 HLA-DQA1 ZNF800 ZNF382 MED13
EFCAB3 REPS2 KIAA0825 IYD CTCFL SZT2 SPEF2 ANKLE1 KLF9 FBXL4 RP11-539G18.1 ZNF136 ZNF555 PUS7L PPM1A CFL1P1 UBN2 FSIP2 SLC35A3 PAPOLG AC009060.1 SCART1 MCF2L2 CCDC144A WDPCP
CTD-2026D20.3 C2orf81 RP5-1021I20.4 DPY19L2P2 ZNRF2 SNX13 ZNF283 ZNF548 ADCY2 SGK3 CYP2C9 ASB3 GADL1 POU2F1 FCRL5 CNTNAP2 RP11-157K17.5 CFLAR RLIMP1 CTD-2311M21.2 CCDC186 XKR4 SCLT1 LASP1NB UBE2Q2P2
ZC3H11D RSBN1 IFNW1 HEYL NPIPB4 RPS20P22 TMEM116 KRABD5 MBD5 GPR82 ZNF233 ADH4 SAG TMEM161B ZFYVE16 POLR1HASP FGFR1OP2 CYP7B1 PPP5D1P SCAI SYT15 VNN3P IGFL4 ANKRD36BP2 ABCC9

Transcription factor: RORA (RAR related orphan receptor A)
